Trophoblast giant cell, Placenta
Mus musculus, CellMarker 2.0

Cell Ontology: CL:0002488
Papers: Mouse totipotent stem cells capturedand maintained through spliceosomal repression. Cell 2021 (PMID 33991488)
Tissue: Placenta
Condition: normal

Marker genes (1):
- Ctsq (cathepsin Q): experiment (PMID 33991488)
